Benzo[b]triphenylene
Homo sapiens, DSigDB

Evidence: PubChem bioassay activity

Targets (4):
- ESR1 (estrogen receptor 1): Potency 0.547 uM; ER Potency (uM) 0.834364 uM
- CYP19A1 (cytochrome P450 family 19 subfamily A member 1)
- AHR (aryl hydrocarbon receptor): Potency 0.0973 uM; AhR Potency (uM) 0.115617 uM
- NFE2L2 (NFE2 like bZIP transcription factor 2): Ratio Potency (uM) 1.86791 uM; Potency 1.941 uM
